# hereditary night blindness

Organism: Danio rerio
Source: Alliance of Genome Resources disease annotations
Evidence codes: IEA electronic annotation

Associated genes (2):
- saga (S-antigen; retina and pineal gland (arrestin) a): implicated via orthology, IEA based on SAG (Hsa)
- sagb (S-antigen; retina and pineal gland (arrestin) b): implicated via orthology, IEA based on SAG (Hsa)

Further genes annotated to more specific terms (22):
- cabp4 (calcium binding protein 4)
- cacna1fa (calcium voltage-gated channel subunit alpha1 Fa)
- cacna1fb (calcium voltage-gated channel subunit alpha1 Fb)
- exorh (extra-ocular rhodopsin)
- gnat1 (G protein subunit alpha transducin 1)
- gnb3a (G protein subunit beta 3a)
- gnb3b (G protein subunit beta 3b)
- gpr179 (G protein-coupled receptor 179)
- grk1a (G protein-coupled receptor kinase 1 a)
- grm6a (glutamate metabotropic receptor 6a)
- grm6b (glutamate metabotropic receptor 6b)
- gucy2d (guanylate cyclase 2D, retinal)
- gucy2f (guanylate cyclase 2F, retinal)
- lrit3a (info leucine-rich repeat, immunoglobulin-like and transmembrane domains 3a)
- lrit3b (leucine-rich repeat, immunoglobulin-like and transmembrane domains 3b)
- nyx (nyctalopin)
- pde6b (phosphodiesterase 6B, cGMP-specific, rod, beta)
- rho (rhodopsin)
- rhol (rhodopsin, like)
- slc24a1 (solute carrier family 24 member 1)
- trpm1a (transient receptor potential cation channel, subfamily M, member 1a)
- trpm1b (transient receptor potential cation channel, subfamily M, member 1b)

Identifier: DOID:8498
Synonyms: congenital night blindness; Oguchi's disease; Oguchi disease; Stationary night blindness, Oguchi type
Parent terms: is a night blindness; is a Hereditary Eye Diseases
Child terms with annotated genes: congenital stationary night blindness (24)
